Organism: Mus musculus
Source: miEAA, GO Annotations indirect mature

microRNAs (220):
mmu-miR-125b-5p, mmu-miR-181a-5p, mmu-miR-665-3p, mmu-miR-466n-3p, mmu-miR-1192, mmu-miR-200a-3p, mmu-miR-1933-3p, mmu-miR-138-5p, mmu-miR-25-3p, mmu-miR-30b-5p, mmu-miR-1970, mmu-miR-743a-3p, mmu-miR-1941-5p, mmu-miR-150-5p, mmu-let-7b-5p, mmu-miR-297b-5p, mmu-miR-466m-5p, mmu-miR-339-5p, mmu-miR-669o-3p, mmu-miR-223-3p, mmu-miR-124-3p, mmu-miR-17-5p, mmu-miR-1946a, mmu-miR-34b-5p, mmu-miR-1954,
mmu-miR-7b-5p, mmu-miR-883b-3p, mmu-miR-3065-5p, mmu-miR-19b-3p, mmu-miR-3105-3p, mmu-miR-466g, mmu-miR-669i, mmu-miR-466l-5p, mmu-miR-129-1-3p, mmu-miR-10b-5p, mmu-miR-491-5p, mmu-miR-511-3p, mmu-miR-804, mmu-miR-669a-3p, mmu-miR-425-5p, mmu-miR-669b-5p, mmu-miR-362-3p, mmu-miR-449c-5p, mmu-miR-369-3p, mmu-miR-3089-5p, mmu-miR-466e-5p, mmu-miR-137-3p, mmu-miR-1960, mmu-miR-292a-5p, mmu-miR-3064-3p,
mmu-miR-344e-3p, mmu-miR-24-3p, mmu-miR-1b-5p, mmu-miR-15a-5p, mmu-miR-186-5p, mmu-miR-466a-5p, mmu-miR-710, mmu-miR-3473b, mmu-miR-301b-3p, mmu-miR-449a-5p, mmu-miR-703, mmu-miR-881-3p, mmu-miR-669j, mmu-miR-5127, mmu-miR-466m-3p, mmu-miR-103-3p, mmu-miR-3074-2-3p, mmu-miR-297c-5p, mmu-miR-200c-3p, mmu-miR-3969, mmu-miR-290a-5p, mmu-miR-129-5p, mmu-miR-466p-3p, mmu-miR-532-3p, mmu-miR-140-5p,
mmu-miR-5121, mmu-miR-34a-5p, mmu-miR-760-5p, mmu-miR-759, mmu-miR-878-5p, mmu-miR-3082-5p, mmu-miR-344d-3p, mmu-miR-207, mmu-miR-3059-5p, mmu-miR-496a-3p, mmu-miR-30a-5p, mmu-miR-149-5p, mmu-miR-466d-3p, mmu-miR-92a-3p, mmu-miR-92b-3p, mmu-miR-129-2-3p, mmu-miR-466j, mmu-miR-384-5p, mmu-miR-3110-5p, mmu-miR-466o-3p, mmu-miR-466a-3p, mmu-miR-876-5p, mmu-miR-1896, mmu-miR-574-3p, mmu-miR-328-3p,
mmu-miR-712-5p, mmu-miR-185-5p, mmu-miR-297b-3p, mmu-miR-128-3p, mmu-miR-706, mmu-miR-466i-3p, mmu-miR-3572-3p, mmu-miR-3069-5p, mmu-miR-5101, mmu-miR-875-3p, mmu-miR-741-3p, mmu-miR-9-5p, mmu-miR-3084-3p, mmu-miR-694, mmu-miR-883a-3p, mmu-miR-466q, mmu-miR-26b-5p, mmu-miR-3064-5p, mmu-miR-30c-5p, mmu-miR-494-3p, mmu-miR-132-3p, mmu-miR-1187, mmu-miR-298-5p, mmu-miR-684, mmu-miR-362-5p,
mmu-miR-467f, mmu-miR-669a-3-3p, mmu-miR-467g, mmu-miR-3473a, mmu-miR-194-5p, mmu-miR-466k, mmu-miR-466i-5p, mmu-miR-679-5p, mmu-miR-883a-5p, mmu-miR-329-3p, mmu-miR-5104, mmu-miR-466d-5p, mmu-miR-154-5p, mmu-miR-466p-5p, mmu-miR-122-5p, mmu-miR-30e-5p, mmu-miR-546, mmu-miR-574-5p, mmu-miR-1199-5p, mmu-miR-190a-5p, mmu-miR-30d-5p, mmu-miR-3470b, mmu-miR-1903, mmu-miR-3076-5p, mmu-miR-381-3p,
mmu-miR-142a-5p, mmu-miR-16-5p, mmu-miR-31-5p, mmu-miR-466e-3p, mmu-miR-32-5p, mmu-miR-669n, mmu-miR-758-3p, mmu-miR-5135, mmu-miR-873a-5p, mmu-miR-466h-5p, mmu-miR-410-3p, mmu-miR-218-5p, mmu-miR-669f-3p, mmu-miR-377-3p, mmu-miR-5134-5p, mmu-miR-200b-3p, mmu-miR-3087-3p, mmu-miR-1194, mmu-miR-466f-3p, mmu-miR-1a-3p, mmu-miR-3473c, mmu-miR-1927, mmu-miR-449b, mmu-miR-331-3p, mmu-miR-466c-3p,
mmu-miR-363-5p, mmu-miR-3085-3p, mmu-miR-205-5p, mmu-miR-762, mmu-miR-5125, mmu-miR-1193-3p, mmu-miR-10a-5p, mmu-miR-486a-5p, mmu-miR-541-5p, mmu-miR-3471, mmu-miR-669m-3p, mmu-miR-34c-5p, mmu-miR-136-5p, mmu-miR-3470a, mmu-miR-323-3p, mmu-miR-363-3p, mmu-miR-324-3p, mmu-miR-1195, mmu-miR-183-5p, mmu-miR-3967, mmu-miR-342-3p, mmu-miR-466l-3p, mmu-miR-539-3p, mmu-miR-486b-5p, mmu-miR-543-3p,
mmu-miR-666-3p, mmu-miR-669m-5p, mmu-miR-466b-3p, mmu-miR-5129-5p, mmu-miR-664-3p, mmu-miR-26a-5p, mmu-miR-669d-5p, mmu-miR-495-3p, mmu-miR-3474, mmu-miR-367-3p, mmu-miR-743b-3p, mmu-miR-297a-5p, mmu-miR-340-5p, mmu-miR-1929-5p, mmu-miR-374b-5p, mmu-miR-1198-5p, mmu-miR-690, mmu-miR-882, mmu-miR-709, mmu-miR-466n-5p

microRNA set: GTPase activator activity (GO:0005096)
